Organism: Sus scrofa
Source: Gene Ontology annotations
Aspect: biological process
Evidence codes: IEA electronic annotation; ISS sequence or structural similarity

Genes annotated directly (2):
- FAS (Fas cell surface death receptor): involved in, IEA
- FOXO1 (forkhead box O1): involved in, ISS; IEA

GO term: cellular response to hyperoxia
Any process that results in a change in state or activity of a cell (in terms of movement, secretion, enzyme production, gene expression, etc.) as a result of a stimulus indicating increased oxygen tension.
Identifier: GO:0071455
Synonyms: cellular response to hyperoxic stress; cellular response to increased oxygen tension
Parent terms: is a cellular response to increased oxygen levels; is a response to hyperoxia; is a cellular response to chemical stress
